hypoplastic pancreas-intestinal atresia-hypoplastic gallbalder syndrome
Homo sapiens, GenCC gene-disease validity submissions

Identifier: MONDO:0017400

Genes (1):
- RFX6 (regulatory factor X6): strong (autosomal recessive, Labcorp Genetics (formerly Invitae)) PMID:20148032; supportive (autosomal recessive, Orphanet) PMID:21965172; strong (semidominant, PanelApp Australia) PMID:20148032 PMID:25048417
